microRNA set: ASPG
Species: Homo sapiens
Database: miEAA, miRTarBase mature

microRNAs (1):
hsa-miR-335-5p
